Organism: Rattus norvegicus
Source: miEAA, miRWalk GO mature

microRNAs (3):
- rno-miR-320-3p
- rno-miR-206-3p
- rno-miR-1-3p

microRNA set: GO0051246 regulation of protein metabolic process
